LOXHD1 (Homo sapiens): relations recorded in MSigDB transcription factor motif sets

LOXHD1 has its expression controlled by ALX1; TRAF4; VSX1.